# Clopidogrel bisulfate

Organism: Homo sapiens
Source: DSigDB
Evidence: approved drug, PubChem bioassay activity

Targets (2):
- ESR1 (estrogen receptor 1): Potency 10.6717 uM; Ratio Potency (uM) 10.6717 uM; Potency 21.1317 uM
- P2RY12 (purinergic receptor P2Y12)
